Organism: Homo sapiens
Source: Enrichr library Rare Diseases AutoRIF ARCHS4 Predictions
Set type: genes associated with a disease
Resource: https://amp.pharm.mssm.edu/geneshot/

Genes (200):
RAB5C, EPN1, DGKZ, BTBD2, ENO2, CHCHD10, VAMP2, CRTC1, ATP13A2, FOXE1, HDAC5, ABHD12, SYNGR1, VPS37C, RHBDD2, DCAF15, ABHD8, WDTC1, CTDNEP1, PLEKHM2, MAPK8IP2, MGAT1, OAZ1, HCN2, MED25,
AKT1S1, UBTD1, NCDN, MAP2K2, GRINA, RNF40, TBC1D10B, GNAS, APLP1, WBP2, C5AR1, RAB11B, SLC22A17, HES4, PLPPR2, DAGLA, PODXL2, MTCH1, GDI1, SLC25A22, SCAMP4, ATP1A3, SLC43A2, TSHR, ABR,
RUNDC3A, ACTR1A, SLC66A2, SIRPA, MAZ, FBRSL1, GRN, TOLLIP, FBXL19, PLD3, RAB3A, RAPGEF1, DNAJB2, SPRYD3, COMTD1, FBRS, SYP, SGTA, MAP1S, SPI1, DUSP8, MLF2, ATP6V0A1, UBALD1, GUK1,
SF3A2, IFNGR2, FBXO44, MCRIP1, LRP3, ARF1, MGRN1, SCAMP5, PCSK1N, ATP6AP1, CDC34, MAN2B1, CALY, CLCN7, UBE2M, MAPRE3, HSPBP1, CEND1, KLF16, YPEL3, PPFIA3, GAS7, SBF1, GNB2, STXBP1,
RBM42, LMTK3, RAB1B, TPO, USF2, MLLT1, PPDPF, SLC8A2, SHKBP1, PNMA6A, CHERP, RNF126, KIAA0930, TOM1, CSK, REXO1, ZER1, GSK3A, MAP7D1, B4GAT1, GAA, GRB2, RAB35, MAP3K10, ZNF580,
IQSEC1, IMPDH1, AGAP3, RAVER1, ADCK2, ZNF865, PCBP1, BRI3, PPP2R5B, STUB1, OGFR, GAK, KIAA0513, TG, CAMTA2, SULT4A1, ZNF787, DLG4, SYN1, CCDC106, CAMK1, STMN3, SUSD6, TMEM59L, ARL8A,
KLC2, CALM3, ADAM11, C2CD2L, INPP5J, SLC15A3, CTXN1, PIN1, BAX, ITPK1, NDFIP1, PIP5K1C, AP1B1, SCAF1, CLPTM1, CAMKK2, CDK16, FAM219A, PPP1R9B, CLSTN3, NELFB, PRKACA, MZT2B, RNF187, KCTD17,
KCNAB2, ZNF358, GIT1, MRPL4, ATP6V0E2, ATP6V0D1, ASPNAT, DNAJC5, APBB1, CTD-2182N23.1, NAPA, COL9A3, KLC1, RNF208, TLE5, RAP1GAP, PPP6R1, ARRB2, IGSF8, H1-10, TMEM250, PLEKHO2, GNB1, GPR137, STK40

Gene list: Deafness onychodystrophy osteodystrophy and mental retardation syndrome
